Dendritic cells, Lung
Homo sapiens, singleCellBase

Subtypes: MYELOID 12; MYELOID 9; CDC1; CDC2; CD209, CCL17, HSD11B1, CCL13, CCL22, PPFIBP2, NPR1, CD1B, VASH1, F13A1, CD1E, MMP12, FABP4, CLEC10A, SYT17, MS4A6A, CTNS, GUCA1A, CARD9, ABCG2, CD1A, PPARG, RAP1GAP, SLC7A8, GSTT1, PDXK, FZD2, CSF1R, HS3ST2, CH25H, LMAN2L, SLC26A6, BLVRB, NUDT9, PREP, TM7; Activate
Papers: Phenotype molding of stromal cells in the lung tumor microenvironment | scRNA-seq assessment of the Human lung, spleen, and esophagus tissue stability after cold preservation | Dissecting intratumoral myeloid cell plasticity by single cell RNA-seq | Proliferating SPP1/MERTK-expressing macrophages in idiopathic pulmonary fibrosis | Single-cell analysis reveals fibroblast heterogeneity and myofibroblasts in systemic sclerosis-associated interstitial lung disease
Tissue: Lung

Markers, PMID 29988129 (11):
NAAA, C1orf54, LSP1, LGALS2, CCL19, IDO1, S100B, CLEC9A, CPVL, CCR7, CCL17

Markers, PMID 29988129 (6):
CFP, IFITM2, LILRA5, LST1, LYPD2, PELATON

Markers, PMID 29988129 (28):
- CLIC3 (CLIC family member 3)
- CLN8 (CLN8 transmembrane ER and ERGIC protein)
- CXCR3 (C-X-C motif chemokine receptor 3)
- GPR183 (G protein-coupled receptor 183)
- GZMB (granzyme B)
- IL3RA (interleukin 3 receptor subunit alpha)
- IRF4 (interferon regulatory factor 4)
- IRF7 (interferon regulatory factor 7)
- IRF8 (interferon regulatory factor 8)
- ITM2C (integral membrane protein 2C)
- JAML (junction adhesion molecule like)
- LAMP5 (lysosome associated membrane protein 5)
- LILRA4 (leukocyte immunoglobulin like receptor A4)
- LILRB4 (leukocyte immunoglobulin like receptor B4)
- MAP1A (microtubule associated protein 1A)
- PAXX (PAXX non-homologous end joining factor)
- PLAC8 (placenta associated 8)
- PLD4 (phospholipase D family member 4)
- PPP1R14B (protein phosphatase 1 regulatory inhibitor subunit 14B)
- PTCRA (pre T cell antigen receptor alpha)
- RASD1 (ras related dexamethasone induced 1)
- RNASE6 (ribonuclease A family member 6)
- SCT (secretin)
- SEC61B (SEC61 translocon subunit beta)
- SMPD3 (sphingomyelin phosphodiesterase 3)
- SPIB (Spi-B transcription factor)
- TCL1A (TCL1 family AKT coactivator A)
- UGCG (UDP-glucose ceramide glucosyltransferase)

Markers, PMID 31892341 (2):
- CLEC9A (C-type lectin domain containing 9A)
- XCR1 (X-C motif chemokine receptor 1)

Markers, PMID 31892341 (2):
CLEC10A, CD1C

Markers, PMID 31033233 (1):
XK

Markers, PMID 31221805 (1):
CD1C

Markers, PMID 31405848 (1):
CD1C

Markers, PMID 31892341 (1):
- CCR7 (C-C motif chemokine receptor 7)

Markers, PMID 32042191 (12):
VIM, CD33, HLA-DOB, FCGR2A, ITGAX, CD80, CD40, HLA-DQA2, HLA-DQB1, HLA-DOA, CSF1R, HLA-DQA1

Markers, PMID 32042191 (13):
CD33, CD79A, FCGR2A, MS4A1, HLA-DQB1, HLA-DQA1, HLA-DOA, HLA-DOB, CD80, CSF1R, HLA-DQA2, ITGAX, CD40

Markers, PMID 32269339 (2):
- FLT3 (fms related receptor tyrosine kinase 3)
- ITGAX (integrin subunit alpha X)

Markers, PMID 32269339 (3):
lec9a, XCR1, CADM1

Markers, PMID 32269339 (3):
SIRPA, ITGAM, Cd209a

Markers, PMID 32269339 (5):
CD80, CD40, RELB, CD83, CD86

Markers, PMID 32398875 (2):
- CD1C (CD1c molecule)
- CLEC9A (C-type lectin domain containing 9A)

Markers, PMID 32479746 (1):
- FSCN1 (fascin actin-bundling protein 1)

Markers, PMID 33144684 (8):
CCL17, CCL22, CD1A, CD1C, CD207, HLA-DQ, IL3RA, ITGAE
